# GO0043021 ribonucleoprotein complex binding

Organism: Rattus norvegicus
Source: miEAA, miRWalk GO mature

microRNAs (1):
rno-miR-18a-5p
